# DYRK1B (dual specificity tyrosine phosphorylation regulated kinase 1B)

Organism: Homo sapiens
Source: KEA3, PhosD.All library
Content: substrates predicted by PhosD

Predicted substrates (440):
ABL1, ACVR1B, AKAP8, AKT1, ALK, APC, ARHGAP9, ARHGEF6, ARHGEF7, ARID1A, ARRB1, ARRB2, ATF2, ATF7, ATR, AURKA, AURKB, BCAR1, BCL11A, BCL11B, BCL6, BMPR2, BRAF, CACNB2, CAMK1,
CAMK1D, CAMK2G, CAMK4, CAMKK2, CAND1, CASKIN1, CCNA2, CCND1, CCNE1, CCNG1, CCNH, CCNT1, CD19, CD4, CD79A, CDC5L, CDK1, CDK11A, CDK16, CDK2, CDK4, CDK6, CDK7, CDK8, CDK9,
CDX2, CHD7, CHUK, CILK1, CLTC, COPB1, COPG1, COPS2, CPSF6, CRK, CRKL, CSK, CSNK1A1, CSNK1D, CSNK1G2, CSNK2A1, CTCF, CTNNB1, CTNNBL1, CTTN, CUL1, CUL2, CUL3, CUL4A, CUL5,
CUL7, DAPK1, DCC, DMTF1, DNAJC13, DNMT1, DOCK4, DPF2, DVL1, DYRK1A, DYRK1B, DYRK2, DZIP1, E2F1, E2F2, E2F3, E2F4, E2F5, E2F7, EBI3, EEF2K, EGFR, EHMT2, EIF2AK2, EIF3E,
EIF3G, EIF3M, ELAVL1, ELF4, ELK1, ELK3, ELK4, ELMO2, EP400, EPHB2, EPOR, ERF, ERG, ETS1, EZH2, FCGR2B, FGR, FHL1, FHL2, FHL3, FLI1, FLNA, FLNB, FLNC, FMNL1,
FN1, FOXG1, FOXH1, FOXK1, FOXL2, FOXO1, FOXO3, FOXO4, FOXP1, GATA1, GATA2, GATA4, GATA5, GRB2, GRK2, GSK3A, GSK3B, GZF1, H1-1, H1-10, H1-2, HCK, HDAC1, HDAC2, HDAC3,
HDAC4, HDAC5, HDAC6, HDAC8, HDAC9, HIC1, HIPK2, HIPK3, HIVEP2, HMGB1, HNF1A, HNF1B, HNRNPA0, HNRNPD, HNRNPH1, HNRNPM, HOXA1, HOXA7, HOXC11, HSF1, HSF4, HSFY1, ICAM1, IFNAR1, IGFBP7,
IGSF8, IKBKE, IKZF4, IL27RA, INSR, IPO5, IPO9, IRF1, IRF2, IRF3, IRF4, IRF7, ISL1, ITGB4, JAK1, JUP, KCNJ12, KDM1A, KDR, KLF1, KLF11, KLF5, KMT2B, KPNA2, KPNB1,
KSR1, KSR2, LASP1, LATS1, LCK, LEMD3, LIFR, LIMK1, LMO4, LRRK2, LYN, MAP2K1, MAP2K2, MAP2K3, MAP2K4, MAP2K7, MAP3K1, MAP3K10, MAP3K14, MAP3K2, MAP3K3, MAP3K4, MAP3K7, MAP4K1, MAPK1,
MAPK11, MAPK12, MAPK14, MAPK3, MAPK8, MAPK8IP1, MAPK8IP2, MAPK9, MAPKAPK2, MAPKAPK5, MCM3AP, MECOM, MELK, METAP2, MID1, MKNK1, MKNK2, MTA1, MTA2, MTOR, MYB, MYBL2, NCAPG, NEBL, NEDD9,
NEK2, NELFE, NF1, NFATC2, NFATC3, NFATC4, NFIC, NFKB1, NKX2-1, NOXA1, NPM1, NPM3, NSD2, NTRK3, NUCLEOLIN, NXPE4, PA2G4, PABPC1, PACSIN3, PAK1, PAK2, PASK, PAX2, PAX6, PAX8,
PDPK1, PECAM1, PHOX2A, PIK3CA, PIK3R1, PKMYT1, PLAG1, PLAGL1, PLCG1, PLK1, PLK3, POU2F1, PPIL4, PPP1R8, PPP2R1A, PPP2R5B, PPP2R5C, PRDM16, PRDM4, PRKACA, PRKACB, PRKACG, PRKCA, PRKCD, PRKCE,
PRKCI, PRKCZ, PRKD1, PRKDC, PRMT2, PROX1, PSMD1, PSMD11, PSMD12, PSPC1, PTBP1, PTPRB, PUF60, PXN, RAF1, RANBP6, RB1, RBFOX1, RBL1, RBL2, RBM15, RBM17, RBM39, RCOR1, REL,
RELA, RET, RFX3, RIOK2, RNPS1, RPA2, RPL23A, RPS6KA1, RPS6KA2, RPS6KA3, RPS6KA4, RPS6KB1, RPTOR, RUNX1, RUNX2, RUNX3, RYK, SART3, SETD2, SF3A2, SF3B4, SF3B6, SFPQ, SGK1, SH3GLB1,
SHANK3, SIK1, SIX3, SMAD1, SMAD2, SMAD3, SMAD4, SMAD5, SMAD9, SMARCC1, SMARCC2, SNAI1, SNIP1, SNRNP70, SORBS3, SP1, SP8, SPI1, SPIB, SRC, SREK1, SRSF1, SRSF7, STAG2, STAT3,
STAT5A, STAT5B, STK11, STK38, SUV39H1, SUZ12, SYK, TARDBP, TBX6, TERF1, TES, TGFB1I1, TGFBR1, TGFBR2, TGIF1, TGIF2, TGM2, TIAL1, TNIK, TP53, TP63, TP73, TRIB3, TRIP10, TRIP6,
TRRAP, TSC2, TTN, U2AF2, UNC5C, USP9X, VAV1, VAV2, VAV3, VCAM1, VRK2, VSIR, WEE1, WNK1, WT1, XPO1, YY1, ZBTB16, ZBTB25, ZBTB3, ZEB1, ZEB2, ZFPM2, ZHX1, ZMYM2,
ZNF212, ZNF219, ZNF3, ZNF329, ZNF331, ZNF384, ZNF408, ZNF516, ZNF626, ZNF638, ZNF668, ZNF8, ZNF827, ZNF83, ZSCAN2
